Organism: Gallus gallus
Source: Gene Ontology annotations
Aspect: cellular component
Evidence codes: IEA electronic annotation

Genes annotated directly (1):
- SMG5: part of, IEA

GO term: nonsense-mediated decay complex
A highly conserved protein complex that recognises and elicits the rapid degradation of mRNAs in which an amino-acid codon has changed to a nonsense codon; occurs when the 3' end is not protected by a 3'-poly(A) tail; degradation proceeds in the 3' to 5' direction.
Identifier: GO:0170010
Synonyms: Upf complex
Parent terms: is a catalytic complex
